GO term: HSP90-CDC37 chaperone complex
Species: Aspergillus nidulans FGSC A4
Database: Gene Ontology annotations
Description: A protein kinase chaperone complex required for the proper folding, maturation and stabilization of target proteins (mostly signaling protein kinases, some steroid hormone receptors), usually during or immediately after completion of translation. The highly conserved, phosphorylated CDC37-Ser13 (vertebrates) or cdc37-Ser14 (yeast) is essential for complex assembly and target protein binding. CDC37-Ser13 (Ser14) is phosphorylated by Casein kinase II (CK2), which in turn is a target of CDC37 creating a positive feedback loop. Complex binding also prevents rapid ubiquitin-dependent proteosomal degradation of target proteins.
Identifier: GO:1990565
Parent terms: is a protein folding chaperone complex; part of cytoplasm
Aspect: cellular component
Evidence codes: IBA biological aspect of ancestor

Genes annotated directly (1):
- ANIA_02051 (Hsp90 co-chaperone cdc37): part of, IBA
